Relations of Homo sapiens NFAM1 in MSigDB transcription factor motif sets, through Pathway Commons

NFAM1 has its expression controlled by HSF1; HSF2; STAT3; ZIC3.